B.pap
Caenorhabditis elegans, Alliance of Genome Resources curated wild-type expression

Cell of male proctodeum, post-embryonic pedigree B.pap.

Identifier: WBbt:0004811
Parent terms: is a proctodeal cell

Genes expressed here (3):
- cog-1 (Homeobox domain-containing protein): (Nematoda Life Stage, in situ reporter) PMID:12482710
- lin-11 (Protein lin-11): (Nematoda Life Stage, in situ reporter) PMID:12736204
- lin-29 (C2H2-type domain-containing protein;Zinc finger transcription factor lin-29): (Nematoda Life Stage, immunohistochemistry) PMID:9986728
